Organism: Sus scrofa
Source: Gene Ontology annotations
Aspect: molecular function
Evidence codes: EXP inferred from experiment; IEA electronic annotation

Genes annotated directly (3):
- NTAQ1 (N-terminal glutamine amidase 1): enables, IEA
- A0A287BJI5: enables, IEA
- NTAN1 (N-terminal asparagine amidase): enables, EXP PMID:8089117; IEA

GO term: protein-N-terminal asparagine amidohydrolase activity
Catalysis of the reaction: N-terminal L-asparaginyl-[protein] + H+ + H2O = N-terminal L-aspartyl-[protein] + NH4+. This reaction is the deamidation of an N-terminal asparagine residue in a peptide or protein.
Identifier: GO:0008418
Parent terms: is a protein asparagine deamidase activity
